# vitamin d deficiency

Organism: Homo sapiens
Source: Harmonizome dataset GAD Gene-Disease Associations
Set type: disease
Association: gene-disease associations curated from genetic association studies
Measurement: genetic association by data aggregation from genome-wide association and other genetic association studies

Genes (8):
- RBFOX1 (RNA binding fox-1 homolog 1)
- CYP24A1 (cytochrome P450 family 24 subfamily A member 1)
- KMT2C (lysine methyltransferase 2C)
- DAB1 (DAB adaptor protein 1)
- ADGRG5 (adhesion G protein-coupled receptor G5)
- DHCR7 (7-dehydrocholesterol reductase)
- CYP2R1 (cytochrome P450 family 2 subfamily R member 1)
- GC (GC vitamin D binding protein)
